Organism: Homo sapiens
Source: miEAA, GO Annotations indirect mature

microRNAs (1615):
hsa-let-7a-2-3p, hsa-let-7a-5p, hsa-let-7b-5p, hsa-let-7c-3p, hsa-let-7c-5p, hsa-let-7d-3p, hsa-let-7d-5p, hsa-let-7e-3p, hsa-let-7e-5p, hsa-let-7f-2-3p, hsa-let-7f-5p, hsa-let-7g-3p, hsa-let-7g-5p, hsa-let-7i-5p, hsa-miR-1-3p, hsa-miR-1-5p, hsa-miR-100-3p, hsa-miR-100-5p, hsa-miR-101-3p, hsa-miR-101-5p, hsa-miR-103a-2-5p, hsa-miR-103a-3p, hsa-miR-103b, hsa-miR-105-5p, hsa-miR-106a-3p,
hsa-miR-106a-5p, hsa-miR-106b-3p, hsa-miR-106b-5p, hsa-miR-107, hsa-miR-10a-5p, hsa-miR-10b-5p, hsa-miR-1178-5p, hsa-miR-1179, hsa-miR-1182, hsa-miR-1183, hsa-miR-1185-1-3p, hsa-miR-1185-2-3p, hsa-miR-1193, hsa-miR-1197, hsa-miR-1199-5p, hsa-miR-1202, hsa-miR-1207-5p, hsa-miR-1208, hsa-miR-122-3p, hsa-miR-122-5p, hsa-miR-1224-3p, hsa-miR-1225-3p, hsa-miR-1226-3p, hsa-miR-1226-5p, hsa-miR-1227-3p,
hsa-miR-1227-5p, hsa-miR-1228-3p, hsa-miR-1229-3p, hsa-miR-122b-3p, hsa-miR-1231, hsa-miR-1233-3p, hsa-miR-1233-5p, hsa-miR-1236-3p, hsa-miR-1236-5p, hsa-miR-124-3p, hsa-miR-124-5p, hsa-miR-1244, hsa-miR-1245b-3p, hsa-miR-1247-3p, hsa-miR-1249-5p, hsa-miR-1250-3p, hsa-miR-1251-3p, hsa-miR-1251-5p, hsa-miR-1252-3p, hsa-miR-1253, hsa-miR-1255b-2-3p, hsa-miR-1257, hsa-miR-1258, hsa-miR-125a-3p, hsa-miR-125a-5p,
hsa-miR-125b-2-3p, hsa-miR-125b-5p, hsa-miR-126-3p, hsa-miR-126-5p, hsa-miR-1260a, hsa-miR-1260b, hsa-miR-1262, hsa-miR-1264, hsa-miR-1265, hsa-miR-1266-5p, hsa-miR-1267, hsa-miR-1268a, hsa-miR-1268b, hsa-miR-1270, hsa-miR-1272, hsa-miR-1273h-5p, hsa-miR-1275, hsa-miR-1277-5p, hsa-miR-1279, hsa-miR-128-3p, hsa-miR-1281, hsa-miR-1282, hsa-miR-1283, hsa-miR-1284, hsa-miR-1285-3p,
hsa-miR-1285-5p, hsa-miR-1287-3p, hsa-miR-1287-5p, hsa-miR-1289, hsa-miR-129-2-3p, hsa-miR-129-5p, hsa-miR-1290, hsa-miR-1291, hsa-miR-1292-3p, hsa-miR-1292-5p, hsa-miR-1293, hsa-miR-1294, hsa-miR-1295a, hsa-miR-1295b-3p, hsa-miR-1296-3p, hsa-miR-1296-5p, hsa-miR-1297, hsa-miR-1298-5p, hsa-miR-1299, hsa-miR-1301-3p, hsa-miR-1301-5p, hsa-miR-1303, hsa-miR-1304-3p, hsa-miR-1306-3p, hsa-miR-1306-5p,
hsa-miR-1307-3p, hsa-miR-130a-3p, hsa-miR-130a-5p, hsa-miR-130b-3p, hsa-miR-132-3p, hsa-miR-1321, hsa-miR-1322, hsa-miR-1323, hsa-miR-1324, hsa-miR-133a-3p, hsa-miR-133b, hsa-miR-134-5p, hsa-miR-1343-3p, hsa-miR-1343-5p, hsa-miR-135a-5p, hsa-miR-135b-5p, hsa-miR-136-5p, hsa-miR-137-3p, hsa-miR-138-2-3p, hsa-miR-139-3p, hsa-miR-139-5p, hsa-miR-140-3p, hsa-miR-140-5p, hsa-miR-141-3p, hsa-miR-141-5p,
hsa-miR-142-3p, hsa-miR-142-5p, hsa-miR-143-3p, hsa-miR-143-5p, hsa-miR-144-3p, hsa-miR-145-5p, hsa-miR-1468-3p, hsa-miR-1469, hsa-miR-146a-5p, hsa-miR-146b-5p, hsa-miR-1470, hsa-miR-148a-3p, hsa-miR-148a-5p, hsa-miR-148b-3p, hsa-miR-148b-5p, hsa-miR-149-3p, hsa-miR-149-5p, hsa-miR-150-5p, hsa-miR-151a-3p, hsa-miR-151a-5p, hsa-miR-152-3p, hsa-miR-153-3p, hsa-miR-153-5p, hsa-miR-1537-3p, hsa-miR-1537-5p,
hsa-miR-154-5p, hsa-miR-155-5p, hsa-miR-1587, hsa-miR-15a-3p, hsa-miR-15a-5p, hsa-miR-15b-3p, hsa-miR-15b-5p, hsa-miR-16-1-3p, hsa-miR-16-2-3p, hsa-miR-16-5p, hsa-miR-17-5p, hsa-miR-181a-5p, hsa-miR-181b-2-3p, hsa-miR-181b-3p, hsa-miR-181b-5p, hsa-miR-181c-3p, hsa-miR-181c-5p, hsa-miR-181d-5p, hsa-miR-182-5p, hsa-miR-1827, hsa-miR-183-5p, hsa-miR-184, hsa-miR-185-5p, hsa-miR-186-3p, hsa-miR-186-5p,
hsa-miR-187-5p, hsa-miR-188-3p, hsa-miR-188-5p, hsa-miR-18a-3p, hsa-miR-18a-5p, hsa-miR-18b-5p, hsa-miR-1908-5p, hsa-miR-1909-3p, hsa-miR-1909-5p, hsa-miR-190a-3p, hsa-miR-190b-5p, hsa-miR-191-5p, hsa-miR-1910-3p, hsa-miR-1911-3p, hsa-miR-1913, hsa-miR-1914-3p, hsa-miR-1914-5p, hsa-miR-1915-3p, hsa-miR-1915-5p, hsa-miR-192-5p, hsa-miR-193a-3p, hsa-miR-193a-5p, hsa-miR-193b-3p, hsa-miR-193b-5p, hsa-miR-194-3p,
hsa-miR-195-3p, hsa-miR-195-5p, hsa-miR-196a-5p, hsa-miR-196b-5p, hsa-miR-197-3p, hsa-miR-197-5p, hsa-miR-1972, hsa-miR-1976, hsa-miR-198, hsa-miR-199a-5p, hsa-miR-19a-3p, hsa-miR-19b-1-5p, hsa-miR-19b-3p, hsa-miR-200a-3p, hsa-miR-200b-3p, hsa-miR-200c-3p, hsa-miR-202-3p, hsa-miR-203a-3p, hsa-miR-203b-3p, hsa-miR-203b-5p, hsa-miR-204-3p, hsa-miR-204-5p, hsa-miR-205-3p, hsa-miR-205-5p, hsa-miR-2053,
hsa-miR-2054, hsa-miR-206, hsa-miR-208a-3p, hsa-miR-208b-3p, hsa-miR-20a-3p, hsa-miR-20a-5p, hsa-miR-20b-3p, hsa-miR-20b-5p, hsa-miR-21-3p, hsa-miR-21-5p, hsa-miR-210-3p, hsa-miR-211-3p, hsa-miR-211-5p, hsa-miR-2110, hsa-miR-2113, hsa-miR-2114-3p, hsa-miR-2114-5p, hsa-miR-2115-3p, hsa-miR-2116-3p, hsa-miR-2116-5p, hsa-miR-212-3p, hsa-miR-212-5p, hsa-miR-214-3p, hsa-miR-214-5p, hsa-miR-215-3p,
hsa-miR-215-5p, hsa-miR-216a-3p, hsa-miR-216b-5p, hsa-miR-217-5p, hsa-miR-218-5p, hsa-miR-219a-5p, hsa-miR-219b-3p, hsa-miR-22-3p, hsa-miR-22-5p, hsa-miR-221-3p, hsa-miR-221-5p, hsa-miR-222-3p, hsa-miR-223-3p, hsa-miR-223-5p, hsa-miR-224-3p, hsa-miR-224-5p, hsa-miR-2276-5p, hsa-miR-2355-3p, hsa-miR-2355-5p, hsa-miR-2392, hsa-miR-23a-3p, hsa-miR-23a-5p, hsa-miR-23b-3p, hsa-miR-23b-5p, hsa-miR-23c,
hsa-miR-24-2-5p, hsa-miR-24-3p, hsa-miR-2467-3p, hsa-miR-2467-5p, hsa-miR-25-3p, hsa-miR-2681-5p, hsa-miR-2682-3p, hsa-miR-2682-5p, hsa-miR-26a-1-3p, hsa-miR-26a-5p, hsa-miR-26b-5p, hsa-miR-27a-3p, hsa-miR-27a-5p, hsa-miR-27b-3p, hsa-miR-28-3p, hsa-miR-28-5p, hsa-miR-296-3p, hsa-miR-296-5p, hsa-miR-297, hsa-miR-298, hsa-miR-299-3p, hsa-miR-299-5p, hsa-miR-29a-3p, hsa-miR-29a-5p, hsa-miR-29b-3p,
hsa-miR-29c-3p, hsa-miR-301a-3p, hsa-miR-301a-5p, hsa-miR-301b-3p, hsa-miR-301b-5p, hsa-miR-302a-3p, hsa-miR-302b-3p, hsa-miR-302c-3p, hsa-miR-302c-5p, hsa-miR-302d-3p, hsa-miR-302e, hsa-miR-302f, hsa-miR-3064-3p, hsa-miR-3074-5p, hsa-miR-30a-3p, hsa-miR-30a-5p, hsa-miR-30b-3p, hsa-miR-30b-5p, hsa-miR-30c-1-3p, hsa-miR-30c-2-3p, hsa-miR-30c-5p, hsa-miR-30d-3p, hsa-miR-30d-5p, hsa-miR-30e-3p, hsa-miR-30e-5p,
hsa-miR-31-5p, hsa-miR-3115, hsa-miR-3117-5p, hsa-miR-3120-3p, hsa-miR-3120-5p, hsa-miR-3121-3p, hsa-miR-3122, hsa-miR-3123, hsa-miR-3124-3p, hsa-miR-3125, hsa-miR-3126-5p, hsa-miR-3127-5p, hsa-miR-3129-3p, hsa-miR-3132, hsa-miR-3133, hsa-miR-3134, hsa-miR-3135a, hsa-miR-3135b, hsa-miR-3136-3p, hsa-miR-3136-5p, hsa-miR-3143, hsa-miR-3144-5p, hsa-miR-3145-5p, hsa-miR-3147, hsa-miR-3148,
hsa-miR-3150a-3p, hsa-miR-3150a-5p, hsa-miR-3150b-3p, hsa-miR-3150b-5p, hsa-miR-3153, hsa-miR-3154, hsa-miR-3155a, hsa-miR-3155b, hsa-miR-3156-3p, hsa-miR-3156-5p, hsa-miR-3157-5p, hsa-miR-3160-5p, hsa-miR-3161, hsa-miR-3163, hsa-miR-3165, hsa-miR-3167, hsa-miR-3168, hsa-miR-3169, hsa-miR-3170, hsa-miR-3175, hsa-miR-3176, hsa-miR-3177-5p, hsa-miR-3179, hsa-miR-3180-5p, hsa-miR-3182,
hsa-miR-3183, hsa-miR-3184-3p, hsa-miR-3184-5p, hsa-miR-3185, hsa-miR-3186-5p, hsa-miR-3187-3p, hsa-miR-3187-5p, hsa-miR-3190-3p, hsa-miR-3190-5p, hsa-miR-3191-3p, hsa-miR-3192-3p, hsa-miR-3192-5p, hsa-miR-3194-3p, hsa-miR-3194-5p, hsa-miR-3198, hsa-miR-32-5p, hsa-miR-3202, hsa-miR-320a-3p, hsa-miR-320b, hsa-miR-320c, hsa-miR-320d, hsa-miR-320e, hsa-miR-323a-3p, hsa-miR-324-3p, hsa-miR-324-5p,
hsa-miR-326, hsa-miR-328-3p, hsa-miR-329-3p, hsa-miR-329-5p, hsa-miR-330-5p, hsa-miR-331-3p, hsa-miR-331-5p, hsa-miR-335-3p, hsa-miR-335-5p, hsa-miR-338-3p, hsa-miR-339-3p, hsa-miR-339-5p, hsa-miR-33a-3p, hsa-miR-33a-5p, hsa-miR-33b-3p, hsa-miR-33b-5p, hsa-miR-340-3p, hsa-miR-340-5p, hsa-miR-342-3p, hsa-miR-34a-3p, hsa-miR-34a-5p, hsa-miR-34b-3p, hsa-miR-34b-5p, hsa-miR-34c-5p, hsa-miR-3529-5p,
hsa-miR-3605-5p, hsa-miR-3606-3p, hsa-miR-3606-5p, hsa-miR-3609, hsa-miR-361-3p, hsa-miR-361-5p, hsa-miR-3610, hsa-miR-3611, hsa-miR-3612, hsa-miR-3613-3p, hsa-miR-3614-3p, hsa-miR-3614-5p, hsa-miR-3616-5p, hsa-miR-3617-5p, hsa-miR-3619-3p, hsa-miR-3619-5p, hsa-miR-362-3p, hsa-miR-362-5p, hsa-miR-3620-3p, hsa-miR-3620-5p, hsa-miR-3621, hsa-miR-3622a-3p, hsa-miR-3622b-3p, hsa-miR-3622b-5p, hsa-miR-363-3p,
hsa-miR-363-5p, hsa-miR-3646, hsa-miR-3650, hsa-miR-3651, hsa-miR-3652, hsa-miR-3658, hsa-miR-365a-3p, hsa-miR-365b-3p, hsa-miR-3662, hsa-miR-3663-5p, hsa-miR-3664-3p, hsa-miR-3664-5p, hsa-miR-3665, hsa-miR-3666, hsa-miR-3667-3p, hsa-miR-367-3p, hsa-miR-367-5p, hsa-miR-3671, hsa-miR-3672, hsa-miR-3675-3p, hsa-miR-3678-3p, hsa-miR-3679-3p, hsa-miR-3680-3p, hsa-miR-3681-3p, hsa-miR-3682-3p,
hsa-miR-3682-5p, hsa-miR-3684, hsa-miR-3688-3p, hsa-miR-3688-5p, hsa-miR-3689a-3p, hsa-miR-3689b-3p, hsa-miR-3689c, hsa-miR-3689d, hsa-miR-369-3p, hsa-miR-3690, hsa-miR-3691-3p, hsa-miR-370-3p, hsa-miR-371a-5p, hsa-miR-371b-5p, hsa-miR-372-3p, hsa-miR-372-5p, hsa-miR-373-3p, hsa-miR-373-5p, hsa-miR-374a-3p, hsa-miR-374a-5p, hsa-miR-374b-3p, hsa-miR-374b-5p, hsa-miR-374c-5p, hsa-miR-375-3p, hsa-miR-376a-3p,
hsa-miR-376b-3p, hsa-miR-376c-3p, hsa-miR-377-3p, hsa-miR-377-5p, hsa-miR-378a-3p, hsa-miR-378g, hsa-miR-378j, hsa-miR-379-3p, hsa-miR-379-5p, hsa-miR-380-3p, hsa-miR-382-5p, hsa-miR-383-3p, hsa-miR-383-5p, hsa-miR-384, hsa-miR-3909, hsa-miR-3913-5p, hsa-miR-3914, hsa-miR-3916, hsa-miR-3918, hsa-miR-3919, hsa-miR-3921, hsa-miR-3922-3p, hsa-miR-3924, hsa-miR-3925-3p, hsa-miR-3925-5p,
hsa-miR-3926, hsa-miR-3927-3p, hsa-miR-3927-5p, hsa-miR-3928-5p, hsa-miR-3929, hsa-miR-3935, hsa-miR-3937, hsa-miR-3938, hsa-miR-3940-3p, hsa-miR-3940-5p, hsa-miR-3941, hsa-miR-3942-3p, hsa-miR-3943, hsa-miR-3944-5p, hsa-miR-3972, hsa-miR-3976, hsa-miR-3977, hsa-miR-3978, hsa-miR-409-3p, hsa-miR-410-3p, hsa-miR-411-3p, hsa-miR-411-5p, hsa-miR-412-3p, hsa-miR-423-3p, hsa-miR-423-5p,
hsa-miR-424-5p, hsa-miR-425-5p, hsa-miR-4251, hsa-miR-4252, hsa-miR-4254, hsa-miR-4256, hsa-miR-4257, hsa-miR-4258, hsa-miR-4259, hsa-miR-4260, hsa-miR-4261, hsa-miR-4262, hsa-miR-4263, hsa-miR-4265, hsa-miR-4266, hsa-miR-4267, hsa-miR-4269, hsa-miR-4270, hsa-miR-4272, hsa-miR-4273, hsa-miR-4275, hsa-miR-4276, hsa-miR-4277, hsa-miR-4279, hsa-miR-4280,
hsa-miR-4284, hsa-miR-4287, hsa-miR-429, hsa-miR-4290, hsa-miR-4291, hsa-miR-4292, hsa-miR-4293, hsa-miR-4294, hsa-miR-4295, hsa-miR-4296, hsa-miR-4297, hsa-miR-4300, hsa-miR-4301, hsa-miR-4303, hsa-miR-4305, hsa-miR-4306, hsa-miR-4307, hsa-miR-4308, hsa-miR-4309, hsa-miR-431-5p, hsa-miR-4310, hsa-miR-4311, hsa-miR-4312, hsa-miR-4313, hsa-miR-4314,
hsa-miR-4316, hsa-miR-432-3p, hsa-miR-4322, hsa-miR-4323, hsa-miR-4326, hsa-miR-4328, hsa-miR-433-3p, hsa-miR-4420, hsa-miR-4422, hsa-miR-4423-5p, hsa-miR-4424, hsa-miR-4425, hsa-miR-4426, hsa-miR-4428, hsa-miR-4429, hsa-miR-4430, hsa-miR-4432, hsa-miR-4433a-3p, hsa-miR-4433a-5p, hsa-miR-4433b-3p, hsa-miR-4433b-5p, hsa-miR-4434, hsa-miR-4435, hsa-miR-4436a, hsa-miR-4436b-3p,
hsa-miR-4436b-5p, hsa-miR-4437, hsa-miR-4438, hsa-miR-4439, hsa-miR-4441, hsa-miR-4443, hsa-miR-4445-5p, hsa-miR-4446-3p, hsa-miR-4448, hsa-miR-4450, hsa-miR-4451, hsa-miR-4452, hsa-miR-4453, hsa-miR-4455, hsa-miR-4457, hsa-miR-4458, hsa-miR-4460, hsa-miR-4465, hsa-miR-4467, hsa-miR-4468, hsa-miR-4469, hsa-miR-4471, hsa-miR-4473, hsa-miR-4474-5p, hsa-miR-4477a,
hsa-miR-4478, hsa-miR-448, hsa-miR-4480, hsa-miR-4481, hsa-miR-4483, hsa-miR-4485-5p, hsa-miR-4486, hsa-miR-4491, hsa-miR-4492, hsa-miR-4493, hsa-miR-4495, hsa-miR-4496, hsa-miR-4498, hsa-miR-449a, hsa-miR-449b-3p, hsa-miR-449b-5p, hsa-miR-449c-3p, hsa-miR-449c-5p, hsa-miR-4500, hsa-miR-4502, hsa-miR-4503, hsa-miR-4505, hsa-miR-4506, hsa-miR-4507, hsa-miR-4509,
hsa-miR-450a-1-3p, hsa-miR-450a-2-3p, hsa-miR-450b-5p, hsa-miR-4510, hsa-miR-4512, hsa-miR-4513, hsa-miR-4514, hsa-miR-4516, hsa-miR-4517, hsa-miR-4518, hsa-miR-451a, hsa-miR-451b, hsa-miR-452-5p, hsa-miR-4522, hsa-miR-4523, hsa-miR-4524a-3p, hsa-miR-4524a-5p, hsa-miR-4524b-3p, hsa-miR-4524b-5p, hsa-miR-4525, hsa-miR-4528, hsa-miR-4529-5p, hsa-miR-4530, hsa-miR-4531, hsa-miR-4533,
hsa-miR-4534, hsa-miR-4537, hsa-miR-4538, hsa-miR-454-3p, hsa-miR-455-3p, hsa-miR-4632-5p, hsa-miR-4635, hsa-miR-4640-5p, hsa-miR-4641, hsa-miR-4642, hsa-miR-4644, hsa-miR-4645-5p, hsa-miR-4646-3p, hsa-miR-4646-5p, hsa-miR-4647, hsa-miR-4648, hsa-miR-4649-3p, hsa-miR-4649-5p, hsa-miR-4650-5p, hsa-miR-4651, hsa-miR-4652-3p, hsa-miR-4652-5p, hsa-miR-4653-3p, hsa-miR-4653-5p, hsa-miR-4654,
hsa-miR-4656, hsa-miR-4657, hsa-miR-4659a-3p, hsa-miR-4659b-3p, hsa-miR-4660, hsa-miR-4662a-3p, hsa-miR-4662a-5p, hsa-miR-4662b, hsa-miR-4663, hsa-miR-4665-5p, hsa-miR-4666b, hsa-miR-4667-3p, hsa-miR-4667-5p, hsa-miR-4668-3p, hsa-miR-4668-5p, hsa-miR-4671-3p, hsa-miR-4672, hsa-miR-4673, hsa-miR-4674, hsa-miR-4675, hsa-miR-4676-3p, hsa-miR-4676-5p, hsa-miR-4677-5p, hsa-miR-4678, hsa-miR-4680-5p,
hsa-miR-4683, hsa-miR-4684-5p, hsa-miR-4685-3p, hsa-miR-4685-5p, hsa-miR-4688, hsa-miR-4689, hsa-miR-4690-3p, hsa-miR-4691-3p, hsa-miR-4691-5p, hsa-miR-4692, hsa-miR-4694-3p, hsa-miR-4695-3p, hsa-miR-4695-5p, hsa-miR-4696, hsa-miR-4697-3p, hsa-miR-4698, hsa-miR-4699-3p, hsa-miR-4700-5p, hsa-miR-4701-3p, hsa-miR-4701-5p, hsa-miR-4704-3p, hsa-miR-4705, hsa-miR-4707-3p, hsa-miR-4708-3p, hsa-miR-4709-3p,
hsa-miR-4710, hsa-miR-4711-3p, hsa-miR-4711-5p, hsa-miR-4712-3p, hsa-miR-4713-5p, hsa-miR-4714-3p, hsa-miR-4716-5p, hsa-miR-4717-5p, hsa-miR-4719, hsa-miR-4720-3p, hsa-miR-4721, hsa-miR-4722-3p, hsa-miR-4722-5p, hsa-miR-4723-3p, hsa-miR-4723-5p, hsa-miR-4724-5p, hsa-miR-4725-5p, hsa-miR-4726-3p, hsa-miR-4726-5p, hsa-miR-4727-5p, hsa-miR-4728-3p, hsa-miR-4728-5p, hsa-miR-4731-3p, hsa-miR-4731-5p, hsa-miR-4733-3p,
hsa-miR-4735-3p, hsa-miR-4736, hsa-miR-4738-3p, hsa-miR-4739, hsa-miR-4740-3p, hsa-miR-4741, hsa-miR-4742-5p, hsa-miR-4743-3p, hsa-miR-4744, hsa-miR-4745-5p, hsa-miR-4746-3p, hsa-miR-4747-5p, hsa-miR-4749-3p, hsa-miR-4750-3p, hsa-miR-4753-5p, hsa-miR-4755-3p, hsa-miR-4755-5p, hsa-miR-4756-3p, hsa-miR-4756-5p, hsa-miR-4757-5p, hsa-miR-4760-3p, hsa-miR-4762-3p, hsa-miR-4763-3p, hsa-miR-4763-5p, hsa-miR-4764-3p,
hsa-miR-4764-5p, hsa-miR-4765, hsa-miR-4766-5p, hsa-miR-4768-3p, hsa-miR-4768-5p, hsa-miR-4769-5p, hsa-miR-4772-3p, hsa-miR-4773, hsa-miR-4774-3p, hsa-miR-4775, hsa-miR-4776-5p, hsa-miR-4777-5p, hsa-miR-4778-3p, hsa-miR-4778-5p, hsa-miR-4779, hsa-miR-4781-3p, hsa-miR-4782-3p, hsa-miR-4782-5p, hsa-miR-4784, hsa-miR-4786-3p, hsa-miR-4786-5p, hsa-miR-4789-3p, hsa-miR-4790-3p, hsa-miR-4793-3p, hsa-miR-4793-5p,
hsa-miR-4795-3p, hsa-miR-4795-5p, hsa-miR-4796-3p, hsa-miR-4797-5p, hsa-miR-4799-5p, hsa-miR-4801, hsa-miR-4802-3p, hsa-miR-4803, hsa-miR-4804-3p, hsa-miR-4804-5p, hsa-miR-483-3p, hsa-miR-483-5p, hsa-miR-484, hsa-miR-485-5p, hsa-miR-486-3p, hsa-miR-487b-3p, hsa-miR-488-3p, hsa-miR-488-5p, hsa-miR-489-3p, hsa-miR-491-3p, hsa-miR-491-5p, hsa-miR-492, hsa-miR-493-5p, hsa-miR-494-3p, hsa-miR-495-3p,
hsa-miR-495-5p, hsa-miR-496, hsa-miR-497-5p, hsa-miR-498-5p, hsa-miR-4999-3p, hsa-miR-499a-5p, hsa-miR-5000-3p, hsa-miR-5000-5p, hsa-miR-5001-3p, hsa-miR-5001-5p, hsa-miR-5003-3p, hsa-miR-5004-3p, hsa-miR-5004-5p, hsa-miR-5006-3p, hsa-miR-5008-5p, hsa-miR-5009-3p, hsa-miR-500a-5p, hsa-miR-500b-3p, hsa-miR-500b-5p, hsa-miR-501-3p, hsa-miR-5010-3p, hsa-miR-5010-5p, hsa-miR-5011-5p, hsa-miR-502-3p, hsa-miR-502-5p,
hsa-miR-503-5p, hsa-miR-504-3p, hsa-miR-504-5p, hsa-miR-505-3p, hsa-miR-505-5p, hsa-miR-506-5p, hsa-miR-507, hsa-miR-508-3p, hsa-miR-508-5p, hsa-miR-5088-3p, hsa-miR-5088-5p, hsa-miR-5089-5p, hsa-miR-5093, hsa-miR-510-3p, hsa-miR-510-5p, hsa-miR-511-3p, hsa-miR-512-3p, hsa-miR-512-5p, hsa-miR-513a-3p, hsa-miR-513a-5p, hsa-miR-513b-3p, hsa-miR-513b-5p, hsa-miR-513c-3p, hsa-miR-513c-5p, hsa-miR-514a-3p,
hsa-miR-514a-5p, hsa-miR-514b-3p, hsa-miR-514b-5p, hsa-miR-515-3p, hsa-miR-515-5p, hsa-miR-516b-5p, hsa-miR-5186, hsa-miR-5189-3p, hsa-miR-5189-5p, hsa-miR-518a-5p, hsa-miR-518c-5p, hsa-miR-518d-5p, hsa-miR-518e-5p, hsa-miR-518f-5p, hsa-miR-5190, hsa-miR-5192, hsa-miR-5193, hsa-miR-5194, hsa-miR-5196-3p, hsa-miR-5196-5p, hsa-miR-5197-3p, hsa-miR-5197-5p, hsa-miR-519a-3p, hsa-miR-519a-5p, hsa-miR-519b-3p,
hsa-miR-519b-5p, hsa-miR-519c-3p, hsa-miR-519c-5p, hsa-miR-519d-3p, hsa-miR-519d-5p, hsa-miR-519e-3p, hsa-miR-519e-5p, hsa-miR-520a-3p, hsa-miR-520a-5p, hsa-miR-520b-3p, hsa-miR-520c-3p, hsa-miR-520c-5p, hsa-miR-520d-3p, hsa-miR-520d-5p, hsa-miR-520e-3p, hsa-miR-520f-3p, hsa-miR-520f-5p, hsa-miR-520g-3p, hsa-miR-520h, hsa-miR-521, hsa-miR-522-3p, hsa-miR-522-5p, hsa-miR-523-5p, hsa-miR-524-5p, hsa-miR-525-5p,
hsa-miR-526a-5p, hsa-miR-526b-3p, hsa-miR-526b-5p, hsa-miR-527, hsa-miR-532-3p, hsa-miR-539-5p, hsa-miR-541-3p, hsa-miR-542-3p, hsa-miR-543, hsa-miR-544a, hsa-miR-544b, hsa-miR-545-3p, hsa-miR-545-5p, hsa-miR-548a-3p, hsa-miR-548a-5p, hsa-miR-548aa, hsa-miR-548ab, hsa-miR-548ac, hsa-miR-548ad-5p, hsa-miR-548ae-3p, hsa-miR-548ae-5p, hsa-miR-548ag, hsa-miR-548ah-3p, hsa-miR-548ah-5p, hsa-miR-548ai,
hsa-miR-548aj-3p, hsa-miR-548aj-5p, hsa-miR-548ak, hsa-miR-548am-3p, hsa-miR-548am-5p, hsa-miR-548an, hsa-miR-548ao-5p, hsa-miR-548ap-3p, hsa-miR-548ap-5p, hsa-miR-548aq-3p, hsa-miR-548aq-5p, hsa-miR-548ar-3p, hsa-miR-548ar-5p, hsa-miR-548as-5p, hsa-miR-548at-3p, hsa-miR-548au-3p, hsa-miR-548au-5p, hsa-miR-548av-3p, hsa-miR-548av-5p, hsa-miR-548aw, hsa-miR-548ax, hsa-miR-548ay-3p, hsa-miR-548ay-5p, hsa-miR-548az-3p, hsa-miR-548az-5p,
hsa-miR-548b-5p, hsa-miR-548ba, hsa-miR-548bb-3p, hsa-miR-548bb-5p, hsa-miR-548c-3p, hsa-miR-548c-5p, hsa-miR-548d-3p, hsa-miR-548d-5p, hsa-miR-548e-3p, hsa-miR-548e-5p, hsa-miR-548f-3p, hsa-miR-548f-5p, hsa-miR-548g-3p, hsa-miR-548g-5p, hsa-miR-548h-3p, hsa-miR-548h-5p, hsa-miR-548i, hsa-miR-548j-3p, hsa-miR-548j-5p, hsa-miR-548k, hsa-miR-548l, hsa-miR-548m, hsa-miR-548n, hsa-miR-548o-3p, hsa-miR-548o-5p,
hsa-miR-548p, hsa-miR-548s, hsa-miR-548t-3p, hsa-miR-548t-5p, hsa-miR-548u, hsa-miR-548v, hsa-miR-548w, hsa-miR-548x-3p, hsa-miR-548x-5p, hsa-miR-548y, hsa-miR-548z, hsa-miR-549a-3p, hsa-miR-550b-3p, hsa-miR-551b-5p, hsa-miR-552-3p, hsa-miR-552-5p, hsa-miR-554, hsa-miR-555, hsa-miR-557, hsa-miR-5571-5p, hsa-miR-5580-3p, hsa-miR-5581-3p, hsa-miR-5581-5p, hsa-miR-5582-3p, hsa-miR-5583-3p,
hsa-miR-5583-5p, hsa-miR-5584-3p, hsa-miR-5584-5p, hsa-miR-5585-5p, hsa-miR-5586-3p, hsa-miR-5587-5p, hsa-miR-5588-3p, hsa-miR-5589-3p, hsa-miR-5589-5p, hsa-miR-559, hsa-miR-5590-3p, hsa-miR-5590-5p, hsa-miR-5591-3p, hsa-miR-5591-5p, hsa-miR-562, hsa-miR-564, hsa-miR-567, hsa-miR-568, hsa-miR-5680, hsa-miR-5681a, hsa-miR-5681b, hsa-miR-5682, hsa-miR-5683, hsa-miR-5684, hsa-miR-5685,
hsa-miR-5688, hsa-miR-5689, hsa-miR-569, hsa-miR-5690, hsa-miR-5691, hsa-miR-5692a, hsa-miR-5692b, hsa-miR-5692c, hsa-miR-5693, hsa-miR-5695, hsa-miR-5697, hsa-miR-5698, hsa-miR-5699-5p, hsa-miR-570-3p, hsa-miR-570-5p, hsa-miR-5700, hsa-miR-5702, hsa-miR-5703, hsa-miR-5704, hsa-miR-5706, hsa-miR-5707, hsa-miR-571, hsa-miR-573, hsa-miR-575, hsa-miR-576-3p,
hsa-miR-576-5p, hsa-miR-577, hsa-miR-578, hsa-miR-5787, hsa-miR-579-3p, hsa-miR-580-3p, hsa-miR-580-5p, hsa-miR-582-3p, hsa-miR-582-5p, hsa-miR-583, hsa-miR-584-3p, hsa-miR-586, hsa-miR-587, hsa-miR-588, hsa-miR-589-3p, hsa-miR-589-5p, hsa-miR-590-3p, hsa-miR-590-5p, hsa-miR-592, hsa-miR-593-3p, hsa-miR-593-5p, hsa-miR-595, hsa-miR-596, hsa-miR-599, hsa-miR-600,
hsa-miR-603, hsa-miR-605-3p, hsa-miR-605-5p, hsa-miR-6069, hsa-miR-6071, hsa-miR-6073, hsa-miR-6074, hsa-miR-6076, hsa-miR-6077, hsa-miR-6079, hsa-miR-608, hsa-miR-6081, hsa-miR-6083, hsa-miR-6085, hsa-miR-6086, hsa-miR-6089, hsa-miR-6090, hsa-miR-610, hsa-miR-612, hsa-miR-6124, hsa-miR-6125, hsa-miR-6126, hsa-miR-6127, hsa-miR-6128, hsa-miR-6129,
hsa-miR-613, hsa-miR-6130, hsa-miR-6131, hsa-miR-6132, hsa-miR-6133, hsa-miR-6134, hsa-miR-615-3p, hsa-miR-615-5p, hsa-miR-616-3p, hsa-miR-616-5p, hsa-miR-618, hsa-miR-619-5p, hsa-miR-620, hsa-miR-621, hsa-miR-622, hsa-miR-623, hsa-miR-624-3p, hsa-miR-625-5p, hsa-miR-626, hsa-miR-627-3p, hsa-miR-628-5p, hsa-miR-629-3p, hsa-miR-629-5p, hsa-miR-630, hsa-miR-633,
hsa-miR-636, hsa-miR-640, hsa-miR-641, hsa-miR-642a-3p, hsa-miR-642a-5p, hsa-miR-642b-3p, hsa-miR-642b-5p, hsa-miR-643, hsa-miR-646, hsa-miR-6499-3p, hsa-miR-650, hsa-miR-6500-3p, hsa-miR-6501-3p, hsa-miR-6501-5p, hsa-miR-6502-3p, hsa-miR-6502-5p, hsa-miR-6504-3p, hsa-miR-6506-5p, hsa-miR-6507-3p, hsa-miR-6507-5p, hsa-miR-6508-5p, hsa-miR-6509-3p, hsa-miR-651-3p, hsa-miR-651-5p, hsa-miR-6510-3p,
hsa-miR-6511a-5p, hsa-miR-6512-3p, hsa-miR-6512-5p, hsa-miR-6513-5p, hsa-miR-6514-3p, hsa-miR-6514-5p, hsa-miR-6515-3p, hsa-miR-6515-5p, hsa-miR-6516-3p, hsa-miR-6516-5p, hsa-miR-652-3p, hsa-miR-653-3p, hsa-miR-653-5p, hsa-miR-654-5p, hsa-miR-655-3p, hsa-miR-655-5p, hsa-miR-660-3p, hsa-miR-660-5p, hsa-miR-661, hsa-miR-662, hsa-miR-663a, hsa-miR-664b-3p, hsa-miR-665, hsa-miR-668-3p, hsa-miR-670-3p,
hsa-miR-671-5p, hsa-miR-6715b-5p, hsa-miR-6716-5p, hsa-miR-6718-5p, hsa-miR-6720-5p, hsa-miR-6721-5p, hsa-miR-6722-3p, hsa-miR-6726-5p, hsa-miR-6727-3p, hsa-miR-6729-5p, hsa-miR-6730-5p, hsa-miR-6731-3p, hsa-miR-6731-5p, hsa-miR-6732-5p, hsa-miR-6733-5p, hsa-miR-6734-3p, hsa-miR-6734-5p, hsa-miR-6735-3p, hsa-miR-6735-5p, hsa-miR-6736-3p, hsa-miR-6736-5p, hsa-miR-6738-3p, hsa-miR-6738-5p, hsa-miR-6739-5p, hsa-miR-6741-3p,
hsa-miR-6741-5p, hsa-miR-6742-5p, hsa-miR-6743-5p, hsa-miR-6744-3p, hsa-miR-6745, hsa-miR-6746-5p, hsa-miR-6747-3p, hsa-miR-6749-3p, hsa-miR-6750-3p, hsa-miR-6750-5p, hsa-miR-6751-3p, hsa-miR-6752-3p, hsa-miR-6752-5p, hsa-miR-6753-5p, hsa-miR-6754-3p, hsa-miR-6754-5p, hsa-miR-6755-5p, hsa-miR-6756-3p, hsa-miR-6756-5p, hsa-miR-6757-3p, hsa-miR-6757-5p, hsa-miR-6758-3p, hsa-miR-6758-5p, hsa-miR-6759-3p, hsa-miR-676-3p,
hsa-miR-676-5p, hsa-miR-6760-3p, hsa-miR-6762-5p, hsa-miR-6763-5p, hsa-miR-6764-5p, hsa-miR-6765-3p, hsa-miR-6766-3p, hsa-miR-6766-5p, hsa-miR-6767-5p, hsa-miR-6768-3p, hsa-miR-6768-5p, hsa-miR-6769a-3p, hsa-miR-6769a-5p, hsa-miR-6769b-3p, hsa-miR-6769b-5p, hsa-miR-6770-3p, hsa-miR-6770-5p, hsa-miR-6771-3p, hsa-miR-6771-5p, hsa-miR-6773-3p, hsa-miR-6775-3p, hsa-miR-6776-3p, hsa-miR-6776-5p, hsa-miR-6777-3p, hsa-miR-6778-3p,
hsa-miR-6778-5p, hsa-miR-6779-5p, hsa-miR-6780a-3p, hsa-miR-6780a-5p, hsa-miR-6781-3p, hsa-miR-6781-5p, hsa-miR-6782-5p, hsa-miR-6783-3p, hsa-miR-6783-5p, hsa-miR-6785-5p, hsa-miR-6787-3p, hsa-miR-6787-5p, hsa-miR-6788-5p, hsa-miR-6789-3p, hsa-miR-6789-5p, hsa-miR-6791-3p, hsa-miR-6791-5p, hsa-miR-6792-3p, hsa-miR-6792-5p, hsa-miR-6793-3p, hsa-miR-6795-3p, hsa-miR-6796-3p, hsa-miR-6797-3p, hsa-miR-6797-5p, hsa-miR-6799-5p,
hsa-miR-6800-3p, hsa-miR-6802-3p, hsa-miR-6804-5p, hsa-miR-6805-3p, hsa-miR-6806-3p, hsa-miR-6807-3p, hsa-miR-6807-5p, hsa-miR-6808-5p, hsa-miR-6809-5p, hsa-miR-6810-5p, hsa-miR-6811-3p, hsa-miR-6813-3p, hsa-miR-6813-5p, hsa-miR-6814-5p, hsa-miR-6815-3p, hsa-miR-6816-3p, hsa-miR-6817-3p, hsa-miR-6818-3p, hsa-miR-6819-3p, hsa-miR-6820-5p, hsa-miR-6822-5p, hsa-miR-6823-3p, hsa-miR-6825-5p, hsa-miR-6826-3p, hsa-miR-6826-5p,
hsa-miR-6827-3p, hsa-miR-6827-5p, hsa-miR-6828-3p, hsa-miR-6828-5p, hsa-miR-6829-3p, hsa-miR-6829-5p, hsa-miR-6830-5p, hsa-miR-6831-5p, hsa-miR-6832-3p, hsa-miR-6832-5p, hsa-miR-6833-3p, hsa-miR-6834-5p, hsa-miR-6835-3p, hsa-miR-6836-3p, hsa-miR-6836-5p, hsa-miR-6837-5p, hsa-miR-6838-3p, hsa-miR-6838-5p, hsa-miR-6839-5p, hsa-miR-6840-3p, hsa-miR-6841-3p, hsa-miR-6842-3p, hsa-miR-6842-5p, hsa-miR-6843-3p, hsa-miR-6844,
hsa-miR-6845-3p, hsa-miR-6845-5p, hsa-miR-6846-3p, hsa-miR-6847-3p, hsa-miR-6847-5p, hsa-miR-6848-3p, hsa-miR-6849-3p, hsa-miR-6850-3p, hsa-miR-6851-5p, hsa-miR-6852-3p, hsa-miR-6855-3p, hsa-miR-6855-5p, hsa-miR-6856-3p, hsa-miR-6856-5p, hsa-miR-6857-3p, hsa-miR-6857-5p, hsa-miR-6858-3p, hsa-miR-6858-5p, hsa-miR-6859-3p, hsa-miR-6859-5p, hsa-miR-6860, hsa-miR-6861-5p, hsa-miR-6864-3p, hsa-miR-6864-5p, hsa-miR-6865-3p,
hsa-miR-6866-3p, hsa-miR-6866-5p, hsa-miR-6867-3p, hsa-miR-6868-3p, hsa-miR-6868-5p, hsa-miR-6869-3p, hsa-miR-6870-3p, hsa-miR-6870-5p, hsa-miR-6871-3p, hsa-miR-6871-5p, hsa-miR-6872-3p, hsa-miR-6873-3p, hsa-miR-6873-5p, hsa-miR-6874-3p, hsa-miR-6875-3p, hsa-miR-6875-5p, hsa-miR-6876-3p, hsa-miR-6877-3p, hsa-miR-6877-5p, hsa-miR-6878-3p, hsa-miR-6878-5p, hsa-miR-6879-5p, hsa-miR-6880-5p, hsa-miR-6881-3p, hsa-miR-6881-5p,
hsa-miR-6882-3p, hsa-miR-6882-5p, hsa-miR-6883-5p, hsa-miR-6884-3p, hsa-miR-6884-5p, hsa-miR-6885-3p, hsa-miR-6887-3p, hsa-miR-6888-3p, hsa-miR-6888-5p, hsa-miR-6889-3p, hsa-miR-6890-3p, hsa-miR-6890-5p, hsa-miR-6892-3p, hsa-miR-6893-3p, hsa-miR-6893-5p, hsa-miR-6894-3p, hsa-miR-6894-5p, hsa-miR-6895-3p, hsa-miR-7-1-3p, hsa-miR-7-2-3p, hsa-miR-7-5p, hsa-miR-708-3p, hsa-miR-708-5p, hsa-miR-7106-5p, hsa-miR-7109-3p,
hsa-miR-7110-3p, hsa-miR-7110-5p, hsa-miR-7111-3p, hsa-miR-7111-5p, hsa-miR-7113-3p, hsa-miR-7113-5p, hsa-miR-7150, hsa-miR-7151-3p, hsa-miR-7152-3p, hsa-miR-7153-3p, hsa-miR-7153-5p, hsa-miR-7154-3p, hsa-miR-7155-3p, hsa-miR-7157-5p, hsa-miR-7158-3p, hsa-miR-7159-3p, hsa-miR-7160-5p, hsa-miR-7161-3p, hsa-miR-7161-5p, hsa-miR-7162-3p, hsa-miR-744-3p, hsa-miR-744-5p, hsa-miR-759, hsa-miR-760, hsa-miR-761,
hsa-miR-762, hsa-miR-764, hsa-miR-765, hsa-miR-766-3p, hsa-miR-766-5p, hsa-miR-767-3p, hsa-miR-767-5p, hsa-miR-769-3p, hsa-miR-769-5p, hsa-miR-770-5p, hsa-miR-7702, hsa-miR-7703, hsa-miR-7704, hsa-miR-7843-5p, hsa-miR-7845-5p, hsa-miR-7847-3p, hsa-miR-7848-3p, hsa-miR-7849-3p, hsa-miR-7853-5p, hsa-miR-7854-3p, hsa-miR-7855-5p, hsa-miR-7856-5p, hsa-miR-7976, hsa-miR-7977, hsa-miR-8054,
hsa-miR-8056, hsa-miR-8057, hsa-miR-8059, hsa-miR-8063, hsa-miR-8064, hsa-miR-8065, hsa-miR-8067, hsa-miR-8071, hsa-miR-8073, hsa-miR-8074, hsa-miR-8076, hsa-miR-8077, hsa-miR-8080, hsa-miR-8081, hsa-miR-8082, hsa-miR-8083, hsa-miR-8084, hsa-miR-8085, hsa-miR-8087, hsa-miR-8089, hsa-miR-8485, hsa-miR-873-3p, hsa-miR-873-5p, hsa-miR-874-5p, hsa-miR-875-3p,
hsa-miR-875-5p, hsa-miR-876-3p, hsa-miR-876-5p, hsa-miR-877-3p, hsa-miR-877-5p, hsa-miR-885-3p, hsa-miR-887-5p, hsa-miR-888-3p, hsa-miR-888-5p, hsa-miR-889-3p, hsa-miR-889-5p, hsa-miR-890, hsa-miR-891a-3p, hsa-miR-892b, hsa-miR-892c-3p, hsa-miR-9-3p, hsa-miR-9-5p, hsa-miR-920, hsa-miR-921, hsa-miR-922, hsa-miR-92a-1-5p, hsa-miR-92a-2-5p, hsa-miR-92a-3p, hsa-miR-92b-3p, hsa-miR-92b-5p,
hsa-miR-93-3p, hsa-miR-93-5p, hsa-miR-934, hsa-miR-937-5p, hsa-miR-939-3p, hsa-miR-939-5p, hsa-miR-940, hsa-miR-942-5p, hsa-miR-95-5p, hsa-miR-9500, hsa-miR-96-3p, hsa-miR-96-5p, hsa-miR-98-5p, hsa-miR-99a-5p, hsa-miR-99b-5p

microRNA set: mitochondrial outer membrane (GO:0005741)
